Digestive tract
Mus musculus, miEAA, TransmiR Tissues precursor

microRNAs (437):
mmu-let-7a-2, mmu-let-7b, mmu-let-7c-1, mmu-let-7c-2, mmu-let-7g, mmu-let-7i, mmu-mir-100, mmu-mir-101a, mmu-mir-101c, mmu-mir-103-1, mmu-mir-103-2, mmu-mir-106b, mmu-mir-107, mmu-mir-1190, mmu-mir-1191a, mmu-mir-1195, mmu-mir-1198, mmu-mir-12178, mmu-mir-12180, mmu-mir-12181, mmu-mir-12184, mmu-mir-12185, mmu-mir-12186, mmu-mir-12188, mmu-mir-12191,
mmu-mir-12192, mmu-mir-12193, mmu-mir-12194, mmu-mir-12197, mmu-mir-12198, mmu-mir-12200, mmu-mir-12201, mmu-mir-12202, mmu-mir-1249, mmu-mir-125b-1, mmu-mir-125b-2, mmu-mir-126b, mmu-mir-1271, mmu-mir-128-1, mmu-mir-129-2, mmu-mir-1291, mmu-mir-1306, mmu-mir-130b, mmu-mir-132, mmu-mir-139, mmu-mir-143, mmu-mir-145a, mmu-mir-146b, mmu-mir-147, mmu-mir-148b,
mmu-mir-15b, mmu-mir-16-2, mmu-mir-1668, mmu-mir-17, mmu-mir-181c, mmu-mir-181d, mmu-mir-182, mmu-mir-183, mmu-mir-1839, mmu-mir-184, mmu-mir-1843b, mmu-mir-185, mmu-mir-186, mmu-mir-1892, mmu-mir-1893, mmu-mir-1894, mmu-mir-1898, mmu-mir-18a, mmu-mir-1901, mmu-mir-1902, mmu-mir-1903, mmu-mir-190b, mmu-mir-191, mmu-mir-192, mmu-mir-1929,
mmu-mir-1930, mmu-mir-1931, mmu-mir-1932, mmu-mir-1933, mmu-mir-1934, mmu-mir-1936, mmu-mir-1938, mmu-mir-193a, mmu-mir-194-1, mmu-mir-194-2, mmu-mir-1941, mmu-mir-1942, mmu-mir-1945, mmu-mir-1946b, mmu-mir-1949, mmu-mir-1955, mmu-mir-1956, mmu-mir-195a, mmu-mir-1960, mmu-mir-1962, mmu-mir-1963, mmu-mir-1964, mmu-mir-1966, mmu-mir-1968, mmu-mir-196a-1,
mmu-mir-1970b, mmu-mir-1970c, mmu-mir-1981, mmu-mir-1982, mmu-mir-19a, mmu-mir-19b-1, mmu-mir-200a, mmu-mir-200b, mmu-mir-203, mmu-mir-203b, mmu-mir-207, mmu-mir-20a, mmu-mir-210, mmu-mir-212, mmu-mir-2139, mmu-mir-214, mmu-mir-215, mmu-mir-218-2, mmu-mir-21a, mmu-mir-22, mmu-mir-23b, mmu-mir-24-1, mmu-mir-25, mmu-mir-26a-1, mmu-mir-26a-2,
mmu-mir-26b, mmu-mir-27b, mmu-mir-2861, mmu-mir-28a, mmu-mir-29b-2, mmu-mir-29c, mmu-mir-301a, mmu-mir-301b, mmu-mir-3057, mmu-mir-3060, mmu-mir-3061, mmu-mir-3064, mmu-mir-3065, mmu-mir-3068, mmu-mir-3071, mmu-mir-3073b, mmu-mir-3074-2, mmu-mir-3076, mmu-mir-3077, mmu-mir-3079, mmu-mir-3082, mmu-mir-3083b, mmu-mir-3084-1, mmu-mir-3086, mmu-mir-3087,
mmu-mir-3089, mmu-mir-3091, mmu-mir-3092, mmu-mir-3094, mmu-mir-3095, mmu-mir-3097, mmu-mir-3098, mmu-mir-30c-1, mmu-mir-30e, mmu-mir-3100, mmu-mir-3101, mmu-mir-3102, mmu-mir-3103, mmu-mir-3109, mmu-mir-320, mmu-mir-326, mmu-mir-330, mmu-mir-331, mmu-mir-342, mmu-mir-343, mmu-mir-3473c, mmu-mir-3473d, mmu-mir-3473e, mmu-mir-3473f, mmu-mir-34b,
mmu-mir-34c, mmu-mir-3535, mmu-mir-3569, mmu-mir-3618, mmu-mir-362, mmu-mir-375, mmu-mir-378a, mmu-mir-3960, mmu-mir-3968, mmu-mir-3971, mmu-mir-425, mmu-mir-429, mmu-mir-455, mmu-mir-466f-4, mmu-mir-486b, mmu-mir-497a, mmu-mir-499, mmu-mir-501, mmu-mir-5100, mmu-mir-5103, mmu-mir-5104, mmu-mir-5112, mmu-mir-5113, mmu-mir-5116, mmu-mir-5118,
mmu-mir-5121, mmu-mir-5122, mmu-mir-5124a, mmu-mir-5125, mmu-mir-5131, mmu-mir-5132, mmu-mir-5133, mmu-mir-546, mmu-mir-5615-2, mmu-mir-5618, mmu-mir-5619, mmu-mir-5620, mmu-mir-5622, mmu-mir-5623, mmu-mir-5624, mmu-mir-5625, mmu-mir-5627, mmu-mir-574, mmu-mir-592, mmu-mir-615, mmu-mir-6236, mmu-mir-6239, mmu-mir-6345, mmu-mir-6349, mmu-mir-6352,
mmu-mir-6353, mmu-mir-6359, mmu-mir-6361, mmu-mir-6369, mmu-mir-6371, mmu-mir-6372, mmu-mir-6374, mmu-mir-6376, mmu-mir-6385, mmu-mir-6391, mmu-mir-6398, mmu-mir-6400, mmu-mir-6404, mmu-mir-6407, mmu-mir-6418, mmu-mir-6516, mmu-mir-6537, mmu-mir-6538, mmu-mir-6539, mmu-mir-6541, mmu-mir-6546, mmu-mir-664, mmu-mir-674, mmu-mir-677, mmu-mir-681,
mmu-mir-682, mmu-mir-688, mmu-mir-6899, mmu-mir-6900, mmu-mir-6902, mmu-mir-6904, mmu-mir-6905, mmu-mir-6906, mmu-mir-6907, mmu-mir-6908, mmu-mir-6909, mmu-mir-6911, mmu-mir-6916, mmu-mir-6917, mmu-mir-6919, mmu-mir-6921, mmu-mir-6922, mmu-mir-6925, mmu-mir-6926, mmu-mir-6927, mmu-mir-6928, mmu-mir-693, mmu-mir-6930, mmu-mir-6932, mmu-mir-6933,
mmu-mir-6936, mmu-mir-6937, mmu-mir-6939, mmu-mir-694, mmu-mir-6940, mmu-mir-6942, mmu-mir-6945, mmu-mir-6946, mmu-mir-6947, mmu-mir-6948, mmu-mir-6951, mmu-mir-6953, mmu-mir-6955, mmu-mir-6956, mmu-mir-6958, mmu-mir-6959, mmu-mir-6961, mmu-mir-6963, mmu-mir-6966, mmu-mir-6967-1, mmu-mir-6967-2, mmu-mir-6968, mmu-mir-697, mmu-mir-6970, mmu-mir-6971,
mmu-mir-6972, mmu-mir-6976, mmu-mir-6977, mmu-mir-6978, mmu-mir-6979, mmu-mir-698, mmu-mir-6984, mmu-mir-6985, mmu-mir-6987, mmu-mir-6988, mmu-mir-6990, mmu-mir-6991, mmu-mir-6993, mmu-mir-6995, mmu-mir-6996, mmu-mir-6998, mmu-mir-6999, mmu-mir-7001, mmu-mir-7002, mmu-mir-7003, mmu-mir-7004, mmu-mir-7005, mmu-mir-7006, mmu-mir-7008, mmu-mir-701,
mmu-mir-7011, mmu-mir-7012, mmu-mir-7014, mmu-mir-7015, mmu-mir-7016, mmu-mir-7019, mmu-mir-702, mmu-mir-7020, mmu-mir-7022, mmu-mir-7023, mmu-mir-7024, mmu-mir-7025, mmu-mir-7026, mmu-mir-7027, mmu-mir-7028, mmu-mir-7031, mmu-mir-7032, mmu-mir-7034, mmu-mir-7035, mmu-mir-7037, mmu-mir-7038, mmu-mir-704, mmu-mir-7041, mmu-mir-7042, mmu-mir-7045,
mmu-mir-7046, mmu-mir-7047, mmu-mir-7048, mmu-mir-7049, mmu-mir-705, mmu-mir-7051, mmu-mir-7053, mmu-mir-7054, mmu-mir-7055, mmu-mir-7057, mmu-mir-7059, mmu-mir-706, mmu-mir-7061, mmu-mir-7065, mmu-mir-7066, mmu-mir-7067, mmu-mir-7068, mmu-mir-707, mmu-mir-7072, mmu-mir-7081, mmu-mir-7082, mmu-mir-7083, mmu-mir-7084, mmu-mir-7085, mmu-mir-7087,
mmu-mir-7088, mmu-mir-7089, mmu-mir-709, mmu-mir-7092, mmu-mir-7115, mmu-mir-718, mmu-mir-719, mmu-mir-721, mmu-mir-7212, mmu-mir-7215, mmu-mir-7226, mmu-mir-7227, mmu-mir-7231, mmu-mir-7235, mmu-mir-7240, mmu-mir-7243, mmu-mir-7578, mmu-mir-760, mmu-mir-761, mmu-mir-762, mmu-mir-7648, mmu-mir-7650, mmu-mir-7652, mmu-mir-7653, mmu-mir-7655,
mmu-mir-7657, mmu-mir-7658, mmu-mir-7660, mmu-mir-7661, mmu-mir-7663, mmu-mir-7665, mmu-mir-7667, mmu-mir-7668, mmu-mir-7674, mmu-mir-7675, mmu-mir-7676-2, mmu-mir-7679, mmu-mir-7687, mmu-mir-7a-1, mmu-mir-802, mmu-mir-8093, mmu-mir-8097, mmu-mir-8098, mmu-mir-8099-1, mmu-mir-8104, mmu-mir-8105, mmu-mir-8107, mmu-mir-8108, mmu-mir-8109, mmu-mir-8114,
mmu-mir-8115, mmu-mir-8116, mmu-mir-8119, mmu-mir-8120, mmu-mir-877, mmu-mir-9-3, mmu-mir-92a-1, mmu-mir-92b, mmu-mir-93, mmu-mir-96, mmu-mir-9769, mmu-mir-99a
